Organism: Canis lupus familiaris
Source: Gene Ontology annotations
Aspect: biological process
Evidence codes: IEA electronic annotation

Genes annotated directly: involved in, IEA (12):
ZNF639, SMARCB1, EP300, TAF11, CHD1, CCNT1, LEF1, SP1, RRP1B, TFAP4, CDK9, JUN

GO term: host-mediated activation of viral transcription
A process in which a host organism initiates, promotes, or enhances the normal execution of viral transcription, the synthesis of either RNA on a template of DNA or DNA on a template of RNA.
Identifier: GO:0043923
Synonyms: positive regulation by host of viral transcription; positive regulation of viral transcription by host
Parent terms: is a host-mediated perturbation of viral transcription; is a host-mediated activation of viral process
